Organism: Mus musculus
Source: miEAA, miRWalk GO mature

microRNAs (27):
mmu-let-7b-5p mmu-let-7d-5p mmu-miR-106a-5p mmu-miR-106b-5p mmu-miR-122-5p mmu-miR-124-3p mmu-miR-135a-5p mmu-miR-136-5p mmu-miR-149-5p mmu-miR-15a-5p mmu-miR-16-5p mmu-miR-17-5p mmu-miR-181a-5p mmu-miR-20a-5p mmu-miR-223-3p mmu-miR-26a-5p mmu-miR-297a-5p mmu-miR-301b-3p mmu-miR-324-3p mmu-miR-340-5p mmu-miR-425-5p mmu-miR-466h-5p mmu-miR-541-5p mmu-miR-758-3p mmu-miR-7b-5p
mmu-miR-9-5p mmu-miR-93-5p

microRNA set: GO0040014 regulation of multicellular organism growth
